Organism: Xenopus tropicalis
Source: Alliance of Genome Resources disease annotations
Evidence codes: IEA electronic annotation

Associated genes (4):
- dnajb1 (DnaJ heat shock protein family (Hsp40) member B1): implicated via orthology, IEA based on SIS1 (Sce)
- dnajb13 (DnaJ heat shock protein family (Hsp40) member B13): implicated via orthology, IEA based on SIS1 (Sce)
- dnajb4 (DnaJ heat shock protein family (Hsp40) member B4): implicated via orthology, IEA based on DNAJB4 (Hsa), SIS1 (Sce)
- dnajb5 (DnaJ heat shock protein family (Hsp40) member B5): implicated via orthology, IEA based on SIS1 (Sce)

Disease: congenital myopathy 21
A congenital myopathy that is characterized by diaphragmatic weakness and spinal rigidity and that has material basis in homozygous mutation in the DNAJB4 gene on chromosome 1p31.
Identifier: DOID:0081353
Synonyms: CMYO21; CMYP21; congenital myopathy 21 with early respiratory failure
Parent terms: is a autosomal recessive disease; is a congenital myopathy; is a respiratory failure
